Relations of Homo sapiens SPCS2 in curated interaction databases, through Pathway Commons

SPCS2 interacts with ADAM30 (IntAct/BioGRID) [PMID 28514442, 33961781]; ALPL (IntAct/BioGRID) [PMID 28514442, 33961781]; AMFR (BioGRID) [PMID 33961781]; AMHR2 (BioGRID) [PMID 33961781]; ARSK (BioGRID) [PMID 33961781]; ATP13A2 (IntAct/BioGRID) [PMID 22645275]; ATP2A1 (BioGRID) [PMID 34079125]; AURKA (BioGRID) [PMID 32989298]; B3GAT1 (BioGRID) [PMID 34079125]; BCAP31 (BioGRID) [PMID 34079125]; BTN2A3P (BioGRID) [PMID 33961781]; CA9 (BioGRID) [PMID 28692057]; CANX (IntAct/BioGRID) [PMID 29568061, 35271311]; CCDC47 (BioGRID) [PMID 35271311]; CCNF (BioGRID) [PMID 36114006]; CD274 (BioGRID) [PMID 32941674]; CFTR (IntAct) [PMID 36012204]; CKAP4 (BioGRID) [PMID 34079125]; CLEC4E (BioGRID) [PMID 34709727]; CLN8 (BioGRID) [PMID 23142642]; CST1 (BioGRID) [PMID 36369321]; DDX39A (BioGRID) [PMID 32393512]; DDX56 (IntAct) [PMID 17353931]; DERL1 (BioGRID) [PMID 34079125]; DHFR2 (BioGRID) [PMID 34079125].
SPCS2 interacts with DNASE1L1 (IntAct/BioGRID) [PMID 26186194, 28514442, 33961781]; EFNA4 (BioGRID) [PMID 33961781]; EGFR (IntAct/BioGRID) [PMID 20029029, 31980649]; ELOVL5 (BioGRID) [PMID 34079125]; EMC1 (BioGRID) [PMID 27342126]; EMC2 (BioGRID) [PMID 27342126]; ENG (IntAct/BioGRID) [PMID 31540324]; ERGIC1 (BioGRID) [PMID 34079125]; EVC2 (IntAct/BioGRID) [PMID 26638075]; FBXL14 (IntAct/BioGRID) [PMID 28514442, 33961781]; FBXO6 (BioGRID) [PMID 33961781]; GABRE (BioGRID) [PMID 26186194, 33961781]; GJD3 (BioGRID) [PMID 34079125]; GOLT1B (IntAct/BioGRID) [PMID 26496610]; GPC1 (IntAct/BioGRID) [PMID 28514442, 33961781]; GPC4 (IntAct/BioGRID) [PMID 28514442, 33961781]; GPC5 (BioGRID) [PMID 33961781]; H4C1 (BioGRID) [PMID 30804502]; H4C11 (BioGRID) [PMID 30804502]; H4C12 (BioGRID) [PMID 30804502]; H4C13 (BioGRID) [PMID 30804502]; H4C14 (BioGRID) [PMID 30804502]; H4C15 (BioGRID) [PMID 30804502]; H4C16 (BioGRID) [PMID 30804502]; H4C2 (BioGRID) [PMID 30804502].
SPCS2 interacts with H4C3 (BioGRID) [PMID 30804502]; H4C4 (BioGRID) [PMID 30804502]; H4C5 (BioGRID) [PMID 30804502]; H4C6 (BioGRID) [PMID 30804502]; H4C8 (BioGRID) [PMID 30804502]; H4C9 (BioGRID) [PMID 30804502]; HADHB (BioGRID) [PMID 31536960]; HNF4A (BIND) [PMID 14988562]; HNRNPH1 (BioGRID) [PMID 26760575]; HNRNPH3 (BioGRID) [PMID 33961781]; HRAS (IntAct) [PMID 30194290]; HSCB (IntAct/BioGRID) [PMID 28380382]; HSD17B11 (BioGRID) [PMID 34079125]; HSD3B7 (BioGRID) [PMID 34079125]; HSPA5 (BioGRID) [PMID 33961781]; ILF3 (BioGRID) [PMID 22939629]; KCNA2 (BioGRID) [PMID 33961781]; KRAS (IntAct/BioGRID) [PMID 30194290]; LAMP1 (IntAct/BioGRID) [PMID 29568061]; LAMP3 (BioGRID) [PMID 34079125]; LAMTOR3 (BioGRID) [PMID 22939629]; LGALS9 (BioGRID) [PMID 31995728]; LMAN1L (BioGRID) [PMID 33961781]; LMBR1L (BioGRID) [PMID 31073040]; LMNB1 (BioGRID) [PMID 34079125].
SPCS2 interacts with LNPK (BioGRID) [PMID 34079125]; LRRC59 (BioGRID) [PMID 34079125]; LRRK2 (IntAct) [PMID 31046837]; LYPD6B (BioGRID) [PMID 33961781]; MAPT (IntAct) [PMID 35063084]; MCAT (BioGRID) [PMID 22939629]; MCM2 (BioGRID) [PMID 25963833]; MGAT4C (IntAct/BioGRID) [PMID 28514442, 33961781]; MIA3 (BioGRID) [PMID 26186194, 33961781]; MRPL44 (BioGRID) [PMID 22939629]; NCAPD3 (IntAct) [PMID 29028794]; NCLN (BioGRID) [PMID 35271311]; NPC1 (BioGRID) [PMID 33144569]; NRAS (IntAct/BioGRID) [PMID 30194290]; NRN1 (IntAct/BioGRID) [PMID 28514442]; NUP35 (BioGRID) [PMID 32344865]; OPRD1 (BioGRID) [PMID 28388416]; OTULINL (BioGRID) [PMID 31056421]; PEBP1 (BioGRID) [PMID 31536960]; PGRMC1 (BioGRID) [PMID 22939629, 35271311]; PLAUR (BioGRID) [PMID 26186194]; PRKN (BioGRID) [PMID 35509820]; PRSS50 (IntAct/BioGRID) [PMID 26186194, 28514442]; PRTN3 (BioGRID) [PMID 33961781]; PTPN14 (IntAct) [PMID 22898364].
SPCS2 interacts with PTPRN2 (BioGRID) [PMID 28675297]; PVRIG (IntAct/BioGRID) [PMID 26186194, 28514442, 33961781]; RAB5C (BioGRID) [PMID 34079125]; RAC2 (BioGRID) [PMID 31871319]; RHOA (BioGRID) [PMID 31871319]; RHOC (BioGRID) [PMID 31871319]; RHOG (BioGRID) [PMID 31871319]; RNF13 (BioGRID) [PMID 33961781]; RNF4 (BioGRID) [PMID 29180619]; RPN1 (BioGRID) [PMID 34079125]; RPN2 (BioGRID) [PMID 34079125]; RTN4R (BioGRID) [PMID 33961781]; S100A9 (IntAct) [PMID 28152021]; SEC11A (BioGRID) [PMID 33961781]; SEC11C (IntAct/BioGRID) [PMID 26186194, 28514442, 33961781]; SEC61B (BioGRID) [PMID 34079125]; SEC62 (BioGRID) [PMID 34079125]; SIRPG (BioGRID) [PMID 26186194]; SPCS1 (BioGRID) [PMID 26186194, 33961781]; SPCS3 (BioGRID) [PMID 33961781]; SSR1 (BioGRID) [PMID 34079125]; ST7 (BioGRID) [PMID 29395067]; STK4 (BioGRID) [PMID 35271311]; STMN3 (IntAct/HPRD) [PMID 16169070]; SYVN1 (BioGRID) [PMID 32614325].
SPCS2 interacts with TCTN2 (IntAct/BioGRID) [PMID 26638075, 28514442, 33961781]; TCTN3 (IntAct/BioGRID) [PMID 26638075]; TEFM (IntAct/HPRD) [PMID 16169070]; TGOLN2 (BioGRID) [PMID 35696571]; TIPARP (BioGRID) [PMID 35439318]; TM2D3 (IntAct/BioGRID) [PMID 26186194, 28514442, 33961781]; TM9SF4 (BioGRID) [PMID 22939629]; TMEM14C (BioGRID) [PMID 22939629]; TMEM216 (IntAct/BioGRID) [PMID 26638075]; TMEM67 (IntAct/BioGRID) [PMID 26638075]; TMEM87A (BioGRID) [PMID 26344197]; TMPRSS11B (BioGRID) [PMID 34709727]; TMPRSS4 (BioGRID) [PMID 34709727]; TMT1A (BioGRID) [PMID 34079125]; TNFRSF14 (IntAct) [PMID 17353931]; TOLLIP (BioGRID) [PMID 33545068]; TOMM22 (IntAct/BioGRID) [PMID 28514442]; TOMM6 (BioGRID) [PMID 31536960]; TP53 (BioGRID) [PMID 32807901]; TREM1 (BioGRID) [PMID 33961781]; TRIM67 (BioGRID) [PMID 36215168]; TSPAN5 (BioGRID) [PMID 26186194, 33961781]; TTYH1 (BioGRID) [PMID 33961781]; VAPA (BioGRID) [PMID 35271311]; VNN2 (IntAct/BioGRID) [PMID 28514442, 33961781].
SPCS2 interacts with WNT6 (BioGRID) [PMID 33961781]; ZRANB1 (BioGRID) [PMID 35944360].
SPCS2 is in a complex with SEC11A (IntAct) [PMID 14681455, 34388369]; SEC11C (IntAct) [PMID 14681455, 34388369]; SPCS1 (IntAct) [PMID 14681455, 34388369]; SPCS3 (IntAct) [PMID 14681455, 34388369].